Barber Say syndrome
Homo sapiens, DisGeNET, curated associations

UMLS: C1319466
Class: Disease or Syndrome

Associated genes (4):
- TWIST2 (twist family bHLH transcription factor 2): score 0.73; CTD, GENOMICS_ENGLAND, ORPHANET, UNIPROT; 1 papers
- GP1BA (glycoprotein Ib platelet subunit alpha): score 0.30; GENOMICS_ENGLAND; 1 papers
- GP1BB (glycoprotein Ib platelet subunit beta): score 0.30; GENOMICS_ENGLAND; 1 papers
- GP9 (glycoprotein IX platelet): score 0.30; GENOMICS_ENGLAND; 1 papers
